# positive regulation of glutamate receptor signaling pathway

Organism: Bos taurus
Source: Gene Ontology annotations
Aspect: biological process
Evidence codes: IEA electronic annotation

Any process that activates or increases the frequency, rate or extent of glutamate receptor signaling pathway.

Genes annotated directly (3):
- ADRB2 (adrenoceptor beta 2): involved in, IEA
- FOLH1 (folate hydrolase 1): involved in, IEA
- EPHB2 (EPH receptor B2): involved in, IEA

Identifier: GO:1900451
Synonyms: activation of glutamate signaling pathway; activation of glutamate signalling pathway; positive regulation of glutamate signaling pathway; positive regulation of glutamate signalling pathway; up regulation of glutamate receptor signaling pathway; up regulation of glutamate signaling pathway
Parent terms: is a positive regulation of signal transduction; is a regulation of glutamate receptor signaling pathway
Regulates: positively regulates glutamate receptor signaling pathway
